# lipid translocation

Organism: Canis lupus familiaris
Source: Gene Ontology annotations
Aspect: biological process
Evidence codes: IEA electronic annotation

The translocation, or flipping, of lipid molecules from one monolayer of a membrane bilayer to the opposite monolayer.

Genes annotated directly: involved in, IEA (9):
- A0A8I3PMR6
- ABCA4 (ATP binding cassette subfamily A member 4)
- PITPNM3 (PITPNM family member 3)
- ABCA1 (ATP binding cassette subfamily A member 1)
- PITPNB (phosphatidylinositol transfer protein beta)
- MFSD2A (MFSD2 lysolipid transporter A, lysophospholipid)
- PITPNA (phosphatidylinositol transfer protein alpha)
- LOC119873296
- PITPNM2 (phosphatidylinositol transfer protein membrane associated 2)

Further genes annotated to more specific terms (47):
XKR8, ABCA7, ATP10D, ATP10A, TRIAP1, ABCB4, PLSCR4, ANO9, TMEM41B, CDC50B, ATP9B, CDC50C, SERINC5, LOC486036, XKR4, ATP8B1, ATP11A, SLC66A2, ANO6, ATP11B, A0A8I3NRR9, ATP8B4, ABCC1, A0A8I3MJC5, PLSCR1,
ATP9A, SERINC3, ANO7, ATP8A2, TRPC5, ABCB1, LOC486082, ATP8B2, LOC611901, ATG9B, CLPTM1L, LOC100688853, RFT1, ATP10B, PLSCR5, CDC50A, ANO4, ATP11C, ATP8A1, XKR7, VMP1, PLSCR3

Identifier: GO:0034204
Synonyms: intramembrane lipid transfer
Parent terms: is a lipid transport; is a regulation of membrane lipid distribution
Child terms with annotated genes: glycolipid translocation (1); phospholipid translocation (48); sphingolipid translocation (3)
